# INDINAVIR

Organism: Homo sapiens
Source: Probes & Drugs

Targets (12):
- SLC47A1 (solute carrier family 47 member 1): cellular pActivity 5.72
- TBXAS1 (thromboxane A synthase 1): cellular pActivity 5.73
- CYP3A4 (cytochrome P450 family 3 subfamily A member 4): biochemical pActivity 6.82; cellular pActivity 6.4
- SLC47A2 (solute carrier family 47 member 2): cellular pActivity 5.11
- ABCB1 (ATP binding cassette subfamily B member 1): cellular pActivity 4.36
- GAG-POL: inhibitor
- TACR2 (tachykinin receptor 2): cellular pActivity 5.53
- NR1I2 (nuclear receptor subfamily 1 group I member 2): cellular pActivity 4.82
- SLC22A1 (solute carrier family 22 member 1): cellular pActivity 4.21
- ABCC3 (ATP binding cassette subfamily C member 3): cellular pActivity 4.08
- ABCB11 (ATP binding cassette subfamily B member 11): biochemical pActivity 4.67; cellular pActivity 4.67
- ERVW-4 (endogenous retrovirus group W member 4): inhibitor; biochemical pActivity 9.08; cellular pActivity 7.26; drug target
